Relations of Homo sapiens DNAJB6 in curated interaction databases, through Pathway Commons

DNAJB6 interacts with AARSD1 (IntAct/BioGRID) [PMID 25036637, 33961781]; ADSL (BioGRID) [PMID 33961781]; AKAP8L (BioGRID) [PMID 35271311]; AKT1 (BioGRID) [PMID 33961781]; ALDH18A1 (BioGRID) [PMID 35271311]; ALKBH1 (BioGRID) [PMID 18163532]; AMBN (IntAct) [PMID 32814053]; ANKK1 (IntAct/BioGRID) [PMID 32707033]; ANKRD1 (IntAct/BioGRID) [PMID 23414517]; ANKRD13D (IntAct) [PMID 32814053]; ANP32E (BioGRID) [PMID 33957083]; ANXA4 (IntAct) [PMID 32814053]; APEX1 (BioGRID) [PMID 28986522]; APP (BioGRID) [PMID 21832049]; AQP8 (IntAct) [PMID 32814053]; ARAF (BioGRID) [PMID 29777862]; ARAP1 (BioGRID) [PMID 35271311]; ARFIP1 (BioGRID) [PMID 33961781]; ARHGAP18 (BioGRID) [PMID 33961781]; ASAP1 (IntAct/BioGRID) [PMID 23414517]; ASCL4 (IntAct) [PMID 32814053]; ASMTL (BioGRID) [PMID 33961781]; ASPM (BioGRID) [PMID 33957083]; ATG16L1 (BioGRID) [PMID 30196744]; ATP5IF1 (IntAct) [PMID 32814053].
DNAJB6 interacts with ATP6V1B1 (IntAct) [PMID 32814053]; ATXN1 (IntAct/BioGRID) [PMID 25959826]; B2M (IntAct) [PMID 28169297]; BAG1 (IntAct/BioGRID) [PMID 25036637]; BAG2 (IntAct/BioGRID) [PMID 25036637, 33957083, 35271311]; BAG3 (IntAct/BioGRID) [PMID 22366786, 25036637, 30559338]; BAG4 (IntAct/BioGRID) [PMID 25036637]; BAG5 (BioGRID) [PMID 32850835, 33957083]; BCAT1 (IntAct) [PMID 32814053]; BCCIP (BioGRID) [PMID 33957083]; BCHE (IntAct) [PMID 32814053]; BECN1 (IntAct) [PMID 32814053]; BLVRA (BioGRID) [PMID 33961781]; BMI1 (IntAct) [PMID 34316702]; BMS1 (BioGRID) [PMID 33957083]; BOP1 (BioGRID) [PMID 33957083]; BRAF (BioGRID) [PMID 27034005]; BRD1 (BioGRID) [PMID 31753913]; BRD4 (BioGRID) [PMID 32416067]; BRMS1 (IntAct/BioGRID/HPRD) [PMID 16919237]; C11orf54 (IntAct) [PMID 32814053]; C1QBP (BioGRID) [PMID 33957083]; C6orf47 (BioGRID) [PMID 35271311]; CAND2 (IntAct/BioGRID) [PMID 23414517]; CAPRIN1 (BioGRID) [PMID 33957083].
DNAJB6 interacts with CAPZB (BioGRID) [PMID 35271311]; CBLB (IntAct) [PMID 32814053]; CCDC6 (BioGRID) [PMID 33961781]; CCND1 (BioGRID) [PMID 21654808]; CD209 (IntAct) [PMID 32814053]; CDC23 (IntAct) [PMID 32814053]; CDK5RAP3 (BioGRID) [PMID 33961781]; CENPV (BioGRID) [PMID 33957083]; CEP164 (IntAct/BioGRID) [PMID 26638075]; CFAP100 (IntAct) [PMID 32814053]; CFAP184 (BioGRID) [PMID 33961781]; CFTR (IntAct/BioGRID) [PMID 26618866, 36012204]; CHD1 (BioGRID) [PMID 33957083]; CIAO1 (BioGRID) [PMID 33961781]; CIAO2A (BioGRID) [PMID 23891004]; CIAO2B (BioGRID) [PMID 23891004]; CKAP5 (BioGRID) [PMID 33961781]; CLEC16A (BioGRID) [PMID 36538041]; CLTA (BioGRID) [PMID 33957083]; CLTCL1 (BioGRID) [PMID 33961781]; CLUAP1 (BioGRID) [PMID 29615496]; CNST (IntAct) [PMID 32814053]; COPS5 (BioGRID) [PMID 21145461]; COQ8B (IntAct/BioGRID) [PMID 32707033]; COX7A1 (IntAct) [PMID 32814053].
DNAJB6 interacts with CRYBA2 (IntAct) [PMID 32814053]; CTBP2 (BioGRID) [PMID 33961781]; CTR9 (BioGRID) [PMID 33957083]; CUL2 (IntAct/BioGRID) [PMID 21145461]; CUL3 (IntAct/BioGRID) [PMID 21145461, 35563538]; CYLD (BioGRID) [PMID 27591049]; CYRIB (BioGRID) [PMID 33961781]; DCAF13 (BioGRID) [PMID 33957083]; DCAF4 (BioGRID) [PMID 37689310]; DDRGK1 (BioGRID) [PMID 32807901]; DDX10 (BioGRID) [PMID 33957083]; DDX27 (BioGRID) [PMID 33957083]; DDX31 (BioGRID) [PMID 33957083]; DIS3 (BioGRID) [PMID 33961781]; DKK3 (IntAct) [PMID 32814053]; DNAJB1 (BioGRID) [PMID 33957083, 35271311]; DNAJB12 (BioGRID) [PMID 33957083]; DNAJB2 (IntAct/BioGRID) [PMID 26186194, 28514442, 33961781]; DNAJB4 (BioGRID) [PMID 33957083]; DNAJB8 (BioGRID) [PMID 33961781]; DNAJC21 (BioGRID) [PMID 33957083]; DNAJC3 (BioGRID) [PMID 33957083]; DNAJC7 (BioGRID) [PMID 33957083]; DNM2 (BioGRID) [PMID 33961781]; DNMT1 (BioGRID) [PMID 33957083].
DNAJB6 interacts with DNTTIP2 (BioGRID) [PMID 33957083]; DPP9 (IntAct) [PMID 32814053]; DTYMK (BioGRID) [PMID 33961781]; DUSP16 (IntAct/BioGRID) [PMID 28330616]; DYNLT1 (BioGRID) [PMID 26638075]; DYRK4 (IntAct/BioGRID) [PMID 32707033]; DYSF (IntAct/BioGRID) [PMID 23414517]; E4F1 (IntAct) [PMID 32814053]; EBNA1BP2 (BioGRID) [PMID 33957083]; ECEL1 (BioGRID) [PMID 33961781]; EGLN3 (BioGRID) [PMID 26972000]; EHD1 (BioGRID) [PMID 33961781]; EHD2 (BioGRID) [PMID 33961781]; EIF4G2 (BioGRID) [PMID 33961781]; EMD (BioGRID) [PMID 33957083]; ENAH (BioGRID) [PMID 33961781]; EPS8L2 (BioGRID) [PMID 33961781]; ERBB2 (IntAct) [PMID 24189400]; ESR1 (BioGRID) [PMID 27483141]; ESR2 (BioGRID) [PMID 29509190]; ESRRB (BioGRID) [PMID 24189400]; ETF1 (BioGRID) [PMID 33961781]; F11R (BioGRID) [PMID 33961781]; FAM117B (IntAct) [PMID 32814053]; FBXO7 (BioGRID) [PMID 27503909].
DNAJB6 interacts with FBXW7 (BioGRID) [PMID 29346117, 33658012]; FECH (BioGRID) [PMID 35271311]; FGD3 (IntAct/BioGRID) [PMID 32203420]; FHIP1A (IntAct) [PMID 34882091]; FKBP5 (IntAct/BioGRID) [PMID 25036637, 35271311]; FKBP8 (BioGRID) [PMID 33957083, 35271311]; FTSJ3 (BioGRID) [PMID 33957083]; FYCO1 (IntAct) [PMID 32814053]; GALE (BioGRID) [PMID 33961781]; GAMT (BioGRID) [PMID 33961781]; GAPDH (BioGRID) [PMID 33961781]; GATA4 (BioGRID) [PMID 35182466]; GH1 (IntAct) [PMID 17353931]; GINS3 (IntAct) [PMID 32814053]; GNL1 (BioGRID) [PMID 33961781]; GNL2 (BioGRID) [PMID 33957083]; GOPC (BioGRID) [PMID 33957083]; GPX8 (IntAct/BioGRID) [PMID 30021884]; GRPEL1 (BioGRID) [PMID 33957083]; GTPBP4 (BioGRID) [PMID 33957083]; H3-5 (IntAct) [PMID 32814053]; HARS2 (BioGRID) [PMID 33961781]; HAUS1 (IntAct) [PMID 32814053]; HAUS7 (IntAct) [PMID 32814053]; HDAC11 (IntAct/BioGRID) [PMID 23752268].
DNAJB6 interacts with HDAC4 (BioGRID) [PMID 18163532, 20159555]; HDAC6 (BioGRID) [PMID 20159555]; HDGFL2 (BioGRID) [PMID 33957083]; HDLBP (BioGRID) [PMID 33961781]; HEATR1 (BioGRID) [PMID 33957083]; HIF1A (BioGRID) [PMID 27320910]; HIF1AN (IntAct/BioGRID) [PMID 26972000]; HMOX2 (BioGRID) [PMID 33961781]; HNRNPH1 (BioGRID) [PMID 26760575]; HSP90AA1 (BioGRID) [PMID 35271311]; HSP90AB1 (BioGRID) [PMID 35271311]; HSP90AB2P (BioGRID) [PMID 35271311]; HSP90AB4P (BioGRID) [PMID 35271311]; HSPA14 (BioGRID) [PMID 33961781]; HSPA1A (BioGRID) [PMID 21231916, 33957083, 35271311]; HSPA1B (BioGRID) [PMID 21231916, 33957083, 35271311]; HSPA1L (BioGRID) [PMID 33957083]; HSPA2 (BioGRID) [PMID 33957083, 35271311]; HSPA5 (BioGRID) [PMID 35271311]; HSPA6 (BioGRID) [PMID 21231916]; HSPA7 (BioGRID) [PMID 21231916, 33957083, 35271311]; HSPA8 (IntAct/BioGRID) [PMID 10954706, 25036637, 35271311]; HSPA9 (BioGRID) [PMID 33957083, 35271311]; HSPB8 (BioGRID) [PMID 22366786]; HSPH1 (BioGRID) [PMID 35271311].
DNAJB6 interacts with HTT (IntAct/BioGRID) [PMID 25959826, 32814053]; IDH2 (BioGRID) [PMID 33961781]; IFI35 (IntAct) [PMID 32814053]; IFT27 (IntAct) [PMID 27173435]; IK (IntAct) [PMID 32814053]; INTS3 (BioGRID) [PMID 33961781]; IQSEC1 (BioGRID) [PMID 35271311]; IQUB (IntAct) [PMID 32814053]; ISG15 (BioGRID) [PMID 34599178]; ITFG1 (BioGRID) [PMID 25437307]; KATNIP (IntAct) [PMID 26714646]; KBTBD4 (BioGRID) [PMID 33417871]; KCNE3 (BioGRID) [PMID 33961781]; KDM3B (BioGRID) [PMID 33961781]; KIAA0825 (IntAct) [PMID 32814053]; KIAA1549 (BioGRID) [PMID 27034005]; KIF14 (BioGRID) [PMID 31586073]; KLC3 (IntAct) [PMID 32814053]; KLF5 (IntAct) [PMID 32814053]; KLHL3 (IntAct) [PMID 32814053]; KRI1 (BioGRID) [PMID 33957083]; KRT13 (BioGRID) [PMID 33957083]; KRT18 (IntAct/BioGRID/HPRD) [PMID 10954706]; KRT8 (IntAct) [PMID 10954706]; L3MBTL1 (IntAct/BioGRID) [PMID 24981860, 27705803].
DNAJB6 interacts with LETM1 (BioGRID) [PMID 33961781]; LMNB1 (BioGRID) [PMID 33957083]; LMNB2 (BioGRID) [PMID 33957083]; LOXL4 (IntAct) [PMID 32814053]; LRBA (BioGRID) [PMID 33961781]; LRRK2 (IntAct/BioGRID) [PMID 29519959]; LURAP1 (IntAct) [PMID 32814053]; MAGEC3 (IntAct) [PMID 32814053]; MANF (BioGRID) [PMID 33961781]; MAP1B (BioGRID) [PMID 35271311]; MAP2K1 (BioGRID) [PMID 33961781]; MAP2K2 (BioGRID) [PMID 33961781]; MAP3K1 (BioGRID) [PMID 25260751]; MAP3K14 (IntAct/BioGRID) [PMID 32707033]; MAP3K21 (BioGRID) [PMID 35271311]; MAP3K9 (IntAct/BioGRID) [PMID 32707033]; MAPK6 (IntAct/BioGRID) [PMID 26972000]; MAPT (IntAct) [PMID 26269332]; MATR3 (IntAct/BioGRID) [PMID 26496610]; MBNL1 (BioGRID) [PMID 33961781]; MCMBP (BioGRID) [PMID 33961781]; MECOM (BioGRID) [PMID 30462309]; METTL27 (IntAct) [PMID 32814053]; METTL3 (IntAct/BioGRID) [PMID 29507755]; MGST1 (BioGRID) [PMID 33961781].
DNAJB6 interacts with MLF1 (IntAct/BioGRID) [PMID 23414517, 25036637, 26186194, 33961781]; MLF2 (IntAct/BioGRID) [PMID 23414517, 24981860, 25036637, 33957083]; MRFAP1 (IntAct) [PMID 32814053]; MRTO4 (IntAct/BioGRID) [PMID 23414517, 33957083]; MYBPC1 (IntAct/BioGRID) [PMID 23414517]; MYC (IntAct/BioGRID) [PMID 17314511, 29467282]; MYO10 (BioGRID) [PMID 36861887]; MYO6 (IntAct/BioGRID) [PMID 29467281]; MYOM1 (IntAct/BioGRID) [PMID 23414517]; NAA10 (BioGRID) [PMID 33961781]; NAA15 (BioGRID) [PMID 33961781]; NAA50 (BioGRID) [PMID 33961781]; NACC2 (BioGRID) [PMID 33961781]; NARS1 (BioGRID) [PMID 33961781]; NBEAL2 (IntAct) [PMID 29187380]; NDRG1 (BioGRID) [PMID 33961781]; NFS1 (BioGRID) [PMID 33961781]; NIFK (BioGRID) [PMID 33957083]; NIM1K (IntAct/BioGRID) [PMID 32707033]; NIN (BioGRID) [PMID 28718761]; NIP7 (BioGRID) [PMID 33957083]; NLE1 (BioGRID) [PMID 33957083]; NOC2L (BioGRID) [PMID 33957083]; NOC3L (BioGRID) [PMID 33957083]; NOL8 (BioGRID) [PMID 33957083].
DNAJB6 interacts with NOL9 (BioGRID) [PMID 33957083]; NOLC1 (BioGRID) [PMID 33957083]; NOP2 (BioGRID) [PMID 33957083]; NOPCHAP1 (IntAct/BioGRID) [PMID 26186194, 28514442, 33961781]; NPAS1 (BioGRID) [PMID 33961781]; NR2C2 (BioGRID) [PMID 30463901]; NRBP2 (IntAct/BioGRID) [PMID 32707033]; NRSN1 (BioGRID) [PMID 33961781]; NSUN2 (BioGRID) [PMID 33961781]; NT5C2 (BioGRID) [PMID 33961781]; NTMT1 (BioGRID) [PMID 33961781]; NTRK1 (BioGRID) [PMID 25921289]; NUPR1 (BioGRID) [PMID 32780723]; OBI1 (BioGRID) [PMID 35271311]; OTUB1 (IntAct) [PMID 32814053]; OXSM (BioGRID) [PMID 33961781]; P2RY6 (IntAct/BioGRID) [PMID 30833792]; PARP1 (BioGRID) [PMID 35013556]; PBK (BioGRID) [PMID 33961781]; PDCD11 (BioGRID) [PMID 33957083]; PDS5A (BioGRID) [PMID 33961781]; PES1 (BioGRID) [PMID 33957083]; PGAM5 (BioGRID) [PMID 33957083]; PGM1 (IntAct/BioGRID) [PMID 23414517]; PHB1 (BioGRID) [PMID 27025967].
DNAJB6 interacts with PHLDA3 (IntAct) [PMID 17353931]; PHPT1 (BioGRID) [PMID 33961781]; PICALM (BioGRID) [PMID 33961781]; PIK3CA (IntAct/BioGRID) [PMID 18230642, 18624398]; PKM (BioGRID) [PMID 33961781]; PLEKHA4 (BioGRID) [PMID 31091453]; PLS1 (BioGRID) [PMID 33961781]; POC5 (IntAct) [PMID 35709258]; POLR1D (BioGRID) [PMID 21988832]; PPM1G (BioGRID) [PMID 33957083]; PPME1 (BioGRID) [PMID 33961781]; PPP1R8 (BioGRID) [PMID 33961781]; PPP2R1B (IntAct) [PMID 32814053]; PPP6R3 (BioGRID) [PMID 35271311]; PRDM16 (BioGRID) [PMID 30462309]; PRKACA (BioGRID) [PMID 35271311]; PRKACG (IntAct/BioGRID) [PMID 32707033]; PRKAG3 (IntAct/BioGRID) [PMID 32707033]; PRKAR1A (BioGRID) [PMID 33957083]; PRPS1 (BioGRID) [PMID 33961781]; PRRC1 (BioGRID) [PMID 33961781]; PSMD2 (IntAct) [PMID 25036637]; PTEN (BioGRID) [PMID 31685992]; PTGES3L-AARSD1 (IntAct/BioGRID) [PMID 25036637, 33961781]; PTGFRN (BioGRID) [PMID 33961781].
DNAJB6 interacts with PTPN1 (BioGRID) [PMID 33961781]; PTPN11 (BioGRID) [PMID 33961781]; PWP2 (BioGRID) [PMID 33957083]; QSER1 (BioGRID) [PMID 35271311]; RAB3IP (IntAct) [PMID 32814053]; RAF1 (IntAct/BioGRID) [PMID 32707033]; RALY (BioGRID) [PMID 33957083]; RBBP4 (BioGRID) [PMID 33957083]; RBM34 (BioGRID) [PMID 33957083]; RC3H1 (BioGRID) [PMID 30209976]; RC3H2 (BioGRID) [PMID 30209976]; RCL1 (BioGRID) [PMID 33957083]; RCN1 (IntAct) [PMID 32814053]; REC8 (IntAct/BioGRID) [PMID 24981860]; RECQL (BioGRID) [PMID 33961781]; RECQL4 (BioGRID) [PMID 29229926]; RELA (BioGRID) [PMID 27609421]; REX1BD (IntAct) [PMID 32814053]; RGS10 (BioGRID) [PMID 33961781]; RIGI (BioGRID) [PMID 32513696]; RIN3 (IntAct/BioGRID) [PMID 32552912]; RIPK4 (IntAct/BioGRID) [PMID 26972000]; RNF113A (BioGRID) [PMID 35819319]; RNF20 (BioGRID) [PMID 33961781]; RPF2 (BioGRID) [PMID 33957083].
DNAJB6 interacts with RPL15 (BioGRID) [PMID 33957083]; RPL4 (BioGRID) [PMID 33957083]; RPL6 (BioGRID) [PMID 33957083]; RPL7L1 (BioGRID) [PMID 33957083]; RPP25 (IntAct) [PMID 32814053]; RPP30 (BioGRID) [PMID 33957083]; RPUSD2 (BioGRID) [PMID 33961781]; RRP12 (BioGRID) [PMID 33957083]; RRS1 (BioGRID) [PMID 33957083]; RTRAF (IntAct) [PMID 24608264]; RYBP (IntAct/BioGRID) [PMID 34316702]; S100A4 (IntAct/BioGRID) [PMID 26496610]; SAR1B (BioGRID) [PMID 33961781]; SCAMP1 (BioGRID) [PMID 33961781]; SCAPER (IntAct) [PMID 32814053]; SCO2 (BioGRID) [PMID 33957083]; SCRN1 (BioGRID) [PMID 33961781]; SGCG (IntAct/BioGRID) [PMID 23414517]; SH3GL1 (BioGRID) [PMID 33961781]; SIRT2 (BioGRID) [PMID 20159555]; SKAP2 (IntAct/BioGRID) [PMID 23414517]; SLC16A11 (IntAct) [PMID 28666119]; SLC25A28 (IntAct/BioGRID) [PMID 30833792]; SLC29A1 (BioGRID) [PMID 33961781]; SLX4 (IntAct) [PMID 19596235].
DNAJB6 interacts with SLX9 (BioGRID) [PMID 33957083]; SMARCAD1 (BioGRID) [PMID 33957083]; SNF8 (IntAct) [PMID 32814053]; SNRNP70 (BioGRID) [PMID 29802200]; SNX1 (BioGRID) [PMID 33961781]; SNX2 (BioGRID) [PMID 33961781]; SNX27 (BioGRID) [PMID 34315543]; SNX4 (BioGRID) [PMID 33961781]; SNX6 (BioGRID) [PMID 33957083]; SOX2 (IntAct/BioGRID) [PMID 23667531, 34732716]; SP100 (BioGRID) [PMID 31753913]; SPATA12 (IntAct) [PMID 32814053]; SPATA22 (IntAct) [PMID 32814053]; SPRTN (BioGRID) [PMID 33567341]; SSRP1 (BioGRID) [PMID 33957083]; STAM (BioGRID) [PMID 33961781]; STIP1 (IntAct/BioGRID) [PMID 25036637, 33239621, 35271311]; STK26 (BioGRID) [PMID 33961781]; STUB1 (IntAct/BioGRID) [PMID 22366786, 25036637, 33957083, 35271311]; STX11 (IntAct) [PMID 32814053]; SUGT1 (BioGRID) [PMID 35271311]; SUPT16H (BioGRID) [PMID 33957083]; SUPT6H (IntAct/BioGRID) [PMID 23414517]; SURF6 (BioGRID) [PMID 33957083]; SYMPK (BioGRID) [PMID 33961781].
DNAJB6 interacts with TARDBP (BioGRID) [PMID 20020773]; TBL3 (BioGRID) [PMID 33957083]; TCAP (IntAct) [PMID 32814053]; TCEA1 (BioGRID) [PMID 33961781]; TCTE1 (IntAct) [PMID 26638075]; TEX14 (IntAct/BioGRID) [PMID 32707033]; THAP3 (IntAct) [PMID 32814053]; TIMM44 (BioGRID) [PMID 33957083]; TKFC (BioGRID) [PMID 33961781]; TMEM263 (BioGRID) [PMID 33961781]; TOR1AIP1 (BioGRID) [PMID 33957083]; TP53 (BioGRID) [PMID 20308539]; TP53BP1 (IntAct/BioGRID) [PMID 32814053, 33957083]; TP63 (BioGRID) [PMID 20308539]; TP73 (BioGRID) [PMID 20308539]; TRIM25 (BioGRID) [PMID 29117863]; TRIM28 (BioGRID) [PMID 29955894]; TRIP10 (BioGRID) [PMID 33961781]; TRMT1 (BioGRID) [PMID 33961781]; TSC22D1 (IntAct) [PMID 17353931]; TSFM (BioGRID) [PMID 33961781]; TSNAX (IntAct) [PMID 32814053]; TSR1 (BioGRID) [PMID 33957083]; TTC1 (BioGRID) [PMID 33961781]; TTC33 (IntAct) [PMID 32814053].
DNAJB6 interacts with TTLL12 (BioGRID) [PMID 33961781]; TTN (IntAct/BioGRID) [PMID 23414517]; TUBA1A (IntAct/BioGRID) [PMID 27291054, 29568061]; TUBA1B (BioGRID) [PMID 35271311]; TUBA8 (BioGRID) [PMID 35271311]; TUBB3 (IntAct) [PMID 27291054]; TUBB4B (BioGRID) [PMID 35271311]; TUBB6 (BioGRID) [PMID 33957083]; TUBGCP3 (IntAct/BioGRID) [PMID 23414517]; UBA1 (IntAct) [PMID 25260751]; UBC (BioGRID) [PMID 16196087]; UBE2M (BioGRID) [PMID 33961781]; UBE2N (IntAct) [PMID 25260751]; UBE2O (BioGRID) [PMID 36273042]; UBE2V1 (IntAct) [PMID 25260751]; UBE2Z (BioGRID) [PMID 33961781]; UBTF (BioGRID) [PMID 33957083]; UNC93B1 (IntAct/BioGRID) [PMID 30833792]; URB1 (BioGRID) [PMID 33957083]; USO1 (BioGRID) [PMID 33961781]; USP8 (HPRD) [PMID 15342353]; UTP14A (BioGRID) [PMID 33957083]; UTP15 (BioGRID) [PMID 33957083]; UTP18 (BioGRID) [PMID 33957083]; VPS11 (IntAct) [PMID 32814053].
DNAJB6 interacts with WDR12 (BioGRID) [PMID 33957083]; WDR3 (BioGRID) [PMID 33957083]; WDR36 (BioGRID) [PMID 33957083]; WDR74 (BioGRID) [PMID 33957083]; WDR83 (IntAct) [PMID 32814053]; XPO1 (BioGRID) [PMID 26673895]; YWHAG (IntAct/BioGRID) [PMID 36931259]; YWHAH (IntAct/BioGRID) [PMID 36931259]; ZNF211 (IntAct/BioGRID) [PMID 27705803]; ZNF644 (BioGRID) [PMID 33957083]; ZNF746 (BioGRID) [PMID 25315684]; ZNF829 (IntAct) [PMID 32814053]; ZNRF4 (BioGRID) [PMID 32614325]; ZRANB1 (BioGRID) [PMID 35944360]; ZSCAN1 (IntAct) [PMID 32814053].